Gene set: STAT6 20620947 ChIP-Seq CD4 POS T Human
Species: Homo sapiens
Database: Enrichr library ChEA 2022
Study: PMID:20620947
Set type: target genes near binding peaks of a transcription factor in ChIP experiments
Resource: https://maayanlab.cloud/chea3/

Genes (334):
ACIN1, ACOXL, ACTN1, ADAR, ADHFE1, AKAP13, ANKRD44, ANXA11, APOL6, ARHGAP25, ARID1A, ARID5A, ARL6IP5, ARMC2, ARRB1, ARSJ, ASB7, ATAD2, ATP10A, ATP11A, ATXN1, AUTS2, BACH2, BATF, BCL11A,
BCL11B, BCL2, BCL6, BCOR, BSCL2, CA5A, CA6, CABIN1, CALD1, CAMK2D, CAPZB, CD109, CD14, CD2, CD247, CD44, CD6, CD69, CD8B, CDC14A, CDC42, CDCP1, CDH13, CDKN2C, CFLAR,
CHD7, CHN1, CHST11, CHSY1, CISH, CLDN1, CLEC16A, COPB1, CREM, CRYGN, CTNND1, CUBN, CUTA, CYFIP2, DACH1, DACT1, DDB2, DENND5A, DIP2B, DLGAP5, DNAH9, DPP4, DUSP2, DYNLT1, EDAR,
EEIG2, EGR2, EHD1, ENTPD4, EPAS1, ERG, EVL, FAM9C, FASLG, FCER2, FGFR1OP2, FHIT, FLI1, FOXP1, FURIN, FYN, GGTLC1, GLB1, GLB1L, GLG1, GMEB2, GNA15, GNG3, GNPDA1, GPR17,
GPR171, GPR183, GPR65, GRAP2, GZMK, HABP4, HADH, HAPLN3, HDAC4, HECW2, HEG1, HEMK1, HEMK2, HES1, HIPK1, HIPK2, HIVEP2, HK1, HMGA1, HMMR, HNRNPC, HNRNPF, HRH2, IGF1R, IKBKE,
IKZF1, IKZF3, IL1RAP, IL24, IL2RA, IL36R, IL6R, IL7R, INO80, INSR, IRF4, ISY1, ITGB2, ITK, ITPKB, ITPR1, JUND, KCNA3, KIF13B, KLF12, KLHDC2, KLHL6, LAMA2, LCP2, LEF1,
LEPROTL1, LIME1, LINS1, LPIN1, LPIN2, LRRC2, LRRC28, LRRFIP1, LY86, LYSMD2, MACF1, MAD1L1, MAGIX, MAML2, MAN1C1, MAP3K14, MAPKAPK3, MAST3, MAT2B, MBOAT4, ME2, MED12L, MED15, MGAT1, MGAT5,
MPHOSPH9, MPRIP, MPZL3, MSI2, MYH9, MYO10, MYO3B, MYOM2, N4BP2, NCK2, NDUFA2, NEK8, NELL2, NFATC3, NOSIP, NPAS2, NRCAM, NSMCE1, NSUN7, NUDCD2, NUP210, NUP35, PARD3B, PATL2, PDE3B,
PDE4B, PDE9A, PGM1, PHF12, PIK3R5, PITPNB, PLEKHA4, PLEKHB2, PLLP, PLN, POLR1A, PPP1CA, PPP1R14A, PPP1R15A, PPP3CC, PPTC7, PRDM1, PRKCH, PRMT7, PRRG2, PRSS2, PRTFDC1, PTGIR, PTPN22, PTPRE,
PTPRN2, RAB11FIP1, RAB11FIP4, RAB22A, RAB27B, RAB35, RAB7A, RAB8B, RAC2, RAP1A, RAPGEF1, RASA2, RASGRP3, RASSF3, RASSF5, RBMS1, RFX3, RGS12, RIN3, RNF168, RORA, RRS1, RUNX1, S100A11, SDK1,
SEC14L1, SELPLG, SENP7, SETBP1, SFMBT2, SGSH, SH3KBP1, SIX3, SKI, SLA, SLC26A11, SLC38A1, SLC39A8, SLC3A2, SLFN12L, SLFN5, SMPD3, SNPH, SNX1, SNX10, SNX9, SOCS1, SOCS3, SORBS3, SORL1,
SPINT2, SPTBN1, SSBP2, ST18, ST6GAL1, STAG2, STARD4, STAT3, STAT4, STAT5A, STK16, STK17B, STK4, SUB1, SYNGAP1, SYTL3, TBC1D23, TBC1D2B, TBC1D4, TES, TG, TIAM1, TLCD1, TLE4, TMCO6,
TMEM43, TMEM71, TNFAIP3, TNFAIP8, TNFRSF14, TNRC6B, TPRG1, TRAF1, TRAF3IP3, TRAK2, TRIB1, TSHZ1, TSPAN31, TTC39C, TUBA4A, TUBA4B, UBAC2, VAV3, VIPR2, WASF2, WDFY2, WWC3, YPEL5, ZBP1, ZFR2,
ZHX2, ZNF267, ZNF518A, ZNF569, ZNF570, ZNF616, ZNF704, ZNF790, ZNRF1
